# ribavirin

Organism: Homo sapiens
Source: Harmonizome dataset GeneRIF Biological Term Annotations
Set type: biological term
Association: gene-biological term associations from literature-supported statements describing functions of genes
Measurement: association by literature curation

A 1-ribosyltriazole that is the 1-ribofuranosyl derivative of 1,2,4-triazole-3-carboxamide. An inhibitor of HCV polymerase. (Chemical Entities of Biological Interest Ontology, CHEBI_63580)

Genes (35):
IL10, EIF4E, MTOR, IFNG, IFNA1, KIR3DL1, SLC28A2, KLRC1, KIR2DL2, CTLA4, IFNAR1, ITPA, CXCL8, IFNL4, SOCS1, IFNLR1, HFE, SOCS3, EIF2AK2, SLC28A3, CXCL10, HLA-B, GC, HLA-C, HLA-DQB1,
HLA-DRB1, STAT1, TP53, PNP, IFNL3, BCL2, SLC29A1, GLI1, UCK1, CYP27B1
